PRM1 (Homo sapiens): relations recorded in curated interaction databases

PRM1 interacts with CLK2 (IntAct/BioGRID) [PMID 32296183]; LBR (HPRD) [PMID 14701833]; PARP1 (BioGRID) [PMID 35013556]; SRPK1 (BioGRID/HPRD) [PMID 10390541].